Pathway: Prolactin
Species: Homo sapiens
Database: NetPath, ConsensusPathDB

Genes (70):
- AKT1 (AKT serine/threonine kinase 1)
- BTRC (beta-transducin repeat containing E3 ubiquitin protein ligase)
- CAMLG (calcium modulating ligand)
- CCND1 (cyclin D1)
- CD3E (CD3 epsilon subunit of T-cell receptor complex)
- CISH (cytokine inducible SH2 containing protein)
- CPAP (centrosome assembly and centriole elongation protein)
- CREBBP (CREB binding lysine acetyltransferase)
- CTSD (cathepsin D)
- DNM2 (dynamin 2)
- EGFR (epidermal growth factor receptor)
- ERBB2 (erb-b2 receptor tyrosine kinase 2)
- ERBB4 (erb-b2 receptor tyrosine kinase 4)
- ESR1 (estrogen receptor 1)
- FBXW11 (F-box and WD repeat domain containing 11)
- FLNA (filamin A)
- FOS (Fos proto-oncogene, AP-1 transcription factor subunit)
- FYN (FYN proto-oncogene, Src family tyrosine kinase)
- GRB2 (growth factor receptor bound protein 2)
- GSK3B (glycogen synthase kinase 3 beta)
- HMGN2 (high mobility group nucleosomal binding domain 2)
- HMGN2P5 (high mobility group nucleosomal binding domain 2 pseudogene 5)
- ITGB1 (integrin subunit beta 1)
- JAK1 (Janus kinase 1)
- JAK2 (Janus kinase 2)
- JUN (Jun proto-oncogene, AP-1 transcription factor subunit)
- MAP2K1 (mitogen-activated protein kinase kinase 1)
- MAP2K2 (mitogen-activated protein kinase kinase 2)
- MAPK1 (mitogen-activated protein kinase 1)
- MAPK14 (mitogen-activated protein kinase 14)
- MAPK3 (mitogen-activated protein kinase 3)
- MAPK8 (mitogen-activated protein kinase 8)
- MAPK9 (mitogen-activated protein kinase 9)
- MYB (MYB proto-oncogene, transcription factor)
- NCK1 (NCK adaptor protein 1)
- NEK3 (NIMA related kinase 3)
- NFKB1 (nuclear factor kappa B subunit 1)
- NFKBIA (NFKB inhibitor alpha)
- PAK1 (p21 (RAC1) activated kinase 1)
- PPIA (peptidylprolyl isomerase A)
- PPIAP22 (peptidylprolyl isomerase A pseudogene 22)
- PPIB (peptidylprolyl isomerase B)
- PRL (prolactin)
- PRLR (prolactin receptor)
- PTK2 (protein tyrosine kinase 2)
- PTPN11 (protein tyrosine phosphatase non-receptor type 11)
- PTPN6 (protein tyrosine phosphatase non-receptor type 6)
- PXN (paxillin)
- RAF1 (Raf-1 proto-oncogene, serine/threonine kinase)
- RB1 (RB transcriptional corepressor 1)
- RELA (RELA proto-oncogene, NF-kB subunit)
- RPS6KA2 (ribosomal protein S6 kinase A2)
- SH2B1 (SH2B adaptor protein 1)
- SIRPA (signal regulatory protein alpha)
- SOCS1 (suppressor of cytokine signaling 1)
- SOCS2 (suppressor of cytokine signaling 2)
- SOCS3 (suppressor of cytokine signaling 3)
- SRC (SRC proto-oncogene, non-receptor tyrosine kinase)
- STAT1 (signal transducer and activator of transcription 1)
- STAT3 (signal transducer and activator of transcription 3)
- STAT5A (signal transducer and activator of transcription 5A)
- STAT5B (signal transducer and activator of transcription 5B)
- TEC (tec protein tyrosine kinase)
- THRB (thyroid hormone receptor beta)
- TYK2 (tyrosine kinase 2)
- VAV1 (vav guanine nucleotide exchange factor 1)
- VAV2 (vav guanine nucleotide exchange factor 2)
- YWHAG (tyrosine 3-monooxygenase/tryptophan 5-monooxygenase activation protein gamma)
- YWHAZ (tyrosine 3-monooxygenase/tryptophan 5-monooxygenase activation protein zeta)
- ZAP70 (zeta chain of T cell receptor associated protein kinase 70)
